Gene set: POU1F1 (human)
Species: Homo sapiens
Database: Enrichr library TRANSFAC and JASPAR PWMs
Set type: genes with a predicted binding motif of a transcription factor near the promoter
Resource: http://jaspar.genereg.net/html/DOWNLOAD/

Genes (1402):
DELEC1, MARCHF1, A2M, AADACL2, ABCA10, ABCA12, ABCA9, ABCB1, ABCB5, ABCE1, ABI1, ABI3BP, ACADL, ACBD6, ACBD7, ACKR4, ACMSD, ACSM6, ACTBL2, ACTRT1, ACTRT3, ACY3, ADAM2, ADAM29, ADAM7,
ADAR, ADCK1, ADGRF3, ADGRL2, ADGRL3, ADGRV1, ADH1B, ADH4, ADH6, AFF1, AFF2, AFM, AFP, AFTPH, AGA, AGBL3, AGL, AGR2, AGTR1, AGTR2, AKAP17A, AKAP7, ALAS2, ALB, ALDH1A1,
ALDH1A2, ALDOB, ALG10B, ALKBH1, AMELX, AMELY, AMN, AMTN, AMY2B, ANAPC5, ANGPTL5, ANGPTL6, ANK2, ANK3, ANKEF1, ANKH, ANKRD22, ANKRD28, ANKRD49, ANKRD55, ANKS1B, ANKS4B, ANO4, ANTXR2, ANXA10,
ANXA13, AP1M2, AP1S3, APBB1IP, APC, APOOL, APP, AQP4, ARG1, ARHGAP24, ARHGAP32, ARHGDIB, ARHGEF19, ARHGEF38, ARID5B, ARIH2OS, ARMC8, ARPP21, ARRDC3, ARSB, ARSG, ART3, ART4, AS3MT, ASB11,
ASB13, ASB14, ASB15, ASB4, ASB5, ASCC1, ASPA, ASPH, ASPN, ATF6, ATF7, ATF7IP, ATG4A, ATP10B, ATP2B1, ATP5F1E, ATP6V0D2, ATP7A, ATRX, ATXN7L3B, AVPR1A, AZI2, B3GALT2, B3GNT6, B4GALNT1,
BAAT, BANK1, BAZ1A, BAZ2B, BBS7, BCHE, BCL10, BCL2L15, BCO2, BDNF, BEND4, BEX2, BIRC8, BIVM-ERCC5, BLM, BRS3, BTBD8, BTC, BTN3A2, BTN3A3, C11orf58, C11orf65, C11orf87, C18ORF21, C1orf105,
C1ORF15-NBL1, C1orf162, C1QTNF7, C3orf22, C4BPB, C4orf33, C5, C6, C6orf141, C6orf58, C8A, CA8, CAB39L, CABCOCO1, CALCR, CALCRL, CALHM5, CALHM6, CAPNS2, CARD16, CARD18, CARD6, CARD8, CASP4, CAVIN4,
CCDC158, CCDC172, CCDC198, CCDC25, CCDC34, CCDC54, CCDC7, CCDC71L, CCDC81, CCDC91, CCER1, CCL3, CCL8, CCNA2, CCNB1IP1, CCNB3, CCNDBP1, CCNG1, CCNH, CCPG1, CCR7, CCSER1, CCT8, CD163L1, CD1A,
CD1C, CD2, CD274, CD36, CD44, CD69, CD86, CD96, CDC20B, CDC50B, CDH10, CDH12, CDH20, CDK1, CDK17, CDK6, CDKN2C, CDO1, CDR1, CEP112, CEP126, CEP44, CEP97, CEPT1, CFAP418,
CFAP43, CFAP44, CFAP47, CFHR3, CFHR5, CGA, CHD1L, CHD2, CHL1, CHML, CHORDC1, CILK1, CLCA2, CLDN10, CLDN23, CLEC14A, CLEC1B, CLEC2B, CLEC4E, CLEC5A, CLEC7A, CLEC9A, CLGN, CLIC5, CLLU1,
CLRN1, CLRN3, CLVS1, CNDP2, CNGB3, CNNM1, CNRIP1, CNTNAP4, COA1, COA4, COG6, COL10A1, COL19A1, COL21A1, COL3A1, COL4A4, COL6A5, COL6A6, COLEC11, COMMD10, COMMD8, COPS2, COQ5, COX17, COX18,
CPB1, CPE, CPN1, CPNE3, CPO, CPS1, CPSF6, CR2, CRB1, CREB5, CRISP1, CRISP3, CRYGA, CRYGS, CSMD3, CSN1S1, CSN2, CSN3, CSRNP3, CST8, CSTF2T, CT83, CTAGE4, CTNNA3, CTSV,
CTTNBP2, CTXN3, CWC15, CWC25, CWF19L2, CXCL10, CXCL11, CXXC1, CYLC1, CYLC2, CYP2C8, CYP2C9, CYP4X1, CYP4Z1, CYP7A1, CYSLTR2, CYYR1, DACH2, DBNL, DBX2, DCAF13, DCAF4L2, DCAF8L2, DCC, DCDC1,
DCN, DCTN1, DDX18, DDX59, DDX60, DEFB107A, DEFB107B, DEFB110, DEFB126, DENND2A, DENND4C, DFFA, DGKH, DHRS7, DHX57, DIAPH3, DICER1, DIO2, DIRC1, DLC1, DLG1, DLGAP1, DMD, DMRTA1, DMTF1,
DNAAF6, DNAI3, DNAJB4, DNAJC6, DOCK2, DOK6, DPF3, DPP10, DSC2, DSG1, DSG3, DSPP, DTNA, DTX3L, DUS3L, DUSP11, DUSP19, DUXA, DYNLT5, DYRK4, EBLN2, EBNA1BP2, EEF1E1, EFCAB14, EGLN1,
EIF1AY, EIF2B5, EIF3H, EIF3M, EIF4A2, ELAPOR2, ELAVL4, ELF1, ELF2, EMCN, EML4, ENAM, ENTHD1, ENTPD8, ENTREP1, EPB41L2, EPCIP, EPGN, EPHA5, EPHA6, EPYC, ESCO2, ESR1, ESRRG, ETAA1,
ETV1, EVI2B, EXOC4, EYA1, EYA4, EYS, F2RL2, FABP4, FAF1, FAM114A2, FAM120AOS, FAM13A, FAM13B, FAM13C, FAM151B, FAM162B, FAM47A, FAM47C, FANCF, FASLG, FAT3, FBXL4, FBXL7, FBXO11, FBXO28,
FBXO38, FBXO47, FBXO9, FBXW7, FCAR, FCRL1, FCRL3, FDCSP, FGB, FGF7, FGG, FH, FHL1, FIBIN, FILIP1L, FKTN, FLG2, FLRT3, FMN2, FMO2, FNDC3A, FOLH1B, FOXP2, FREM1, FRG2C,
FRMD7, FSCB, FSHR, FZD6, GABRA1, GABRA4, GABRA5, GABRA6, GABRB1, GABRR2, GADL1, GALNT1, GALNT11, GALNTL5, GARIN6, GAS2, GBA3, GBP4, GBP7, GC, GCG, GCLC, GCNT1, GEMIN2, GFI1,
GJA1, GJA9, GLCE, GLIPR1L2, GLIS3, GLRA3, GLT8D2, GLYATL3, GNG11, GNRH1, GOLGA7, GOLPH3L, GORASP2, GPC5, GPHN, GPM6A, GPNMB, GPR171, GPR174, GPR18, GPR22, GPR34, GPR65, GPR87, GPR88,
GPRASP3, GPRC6A, GREB1, GRIK2, GRM3, GRXCR1, GSDMC, GSG1, GTF3C6, GUCY2F, GYG2, GYPA, GYPB, GYPE, GYS2, H2BC26, HAVCR2, HBB, HBS1L, HDAC2, HDAC8, HDAC9, HDX, HEPACAM2, HEPH,
HESX1, HFE, HFM1, HLA-DOA, HLA-DPA1, HLA-DPB1, HMGN3, HNF4A, HNF4G, HP, HPGDS, HSFY1, HSFY2, HTN1, HTN3, HUS1B, HUWE1, HYDIN, IBSP, ICA1, ICOS, IDE, IDO2, IFI16, IFI44L,
IFNA1, IFNA10, IFNA13, IFNA14, IFNA16, IFNA17, IFNA2, IFNA21, IFNA4, IFNA5, IFNA7, IFNA8, IFNB1, IFNE, IFRD1, IFT80, IGF1, IGFBPL1, IGIP, IGSF10, IGSF11, IL12RB2, IL17F, IL18, IL1RAP,
IL21, IL26, IL36R, IL36RN, IL7, ILDR1, IMPG2, INIP, INO80B, INO80D, INPP4A, IQCF2, ITGB6, ITLN1, IZUMO2, JMJD1C, KAAG1, KANSL2, KBTBD12, KBTBD3, KCNAB1, KCNC2, KCNIP4, KCNJ16, KCNJ8,
KCNK2, KCNMB2, KCNV2, KCTD8, KDM3A, KDR, KDSR, KHDC4, KIAA0319, KIF18A, KIF3B, KIFAP3, KIR2DL5A, KIR2DS1, KIR3DL3, KIRREL3, KLF14, KLF5, KLHL1, KLHL32, KLHL34, KLHL4, KLHL41, KLHL9, KLRC2,
KLRC3, KLRC4, KLRC4-KLRK1, KLRD1, KLRF1, KLRK1, KMO, KRT10, KRT12, KRT20, KRT26, KRT40, KRT6B, KRT81, KRT84, KRTAP1-1, KRTAP1-5, KRTAP19-6, KRTAP3-2, KRTAP4-1, KRTAP4-11, KRTAP4-12, KRTAP4-4, KRTAP4-8, KRTAP7-1,
KRTAP9-8, KRTAP9-9, KYNU, LAMA2, LARP7, LCE1C, LCE3D, LCE3E, LDHB, LDLRAD3, LIMA1, LIMS1, LIN28B, LINC02903, LIPH, LIPT2, LMAN1, LMNTD1, LMOD2, LOC100130890, LOC100505478, LOC100506144, LOC390595, LOC401387, LOC644538,
LPL, LRMDA, LRRC3B, LRRC4C, LRRC66, LRRC69, LRRC7, LRRC70, LRRIQ1, LRRN3, LRRTM4, LSM6, LUM, LYZL1, LYZL2, MACF1, MAGEA12, MAGEA8, MAGEC3, MAGED1, MAGEE2, MAK, MANSC1, MAP7, MAPK10,
MAPRE2, MARS2, MAST4, MB, MBD3L2, MBNL3, MBP, MBTPS2, MCM10, MCTP1, MCTP2, MCTS1, MDGA2, MECOM, MED21, MEF2A, MEF2C, MEP1A, METTL8, MGAT3, MGST1, MICOS10, MID1, MIER1, MINDY3,
MITF, MKRN3, MLF1, MLH3, MMP12, MMP13, MMP27, MMP7, MMRN1, MORN4, MPPED2, MPZL3, MRGPRX2, MROH2B, MROH9, MRPL1, MRPL13, MRPS21, MRPS30, MS4A14, MSRA, MSRB2, MSTN, MTCL3, MTERF2,
MTFR2, MTHFD2L, MTRNR2L5, MTRNR2L7, MTURN, MTUS2, MUC7, MYCT1, MYDGF, MYH4, MYH8, MYL1, MYNN, MYO5C, MYPN, MYRIP, NAA11, NAALADL2, NACA2, NAIP, NANOGNB, NAP1L1, NAP1L2, NAP1L3, NAPG,
NAV3, NBN, NBPF15, NCALD, NCK1, NCKAP5, NCOA1, NDST4, NDUFAF4, NDUFB6, NDUFB8, NDUFB9, NDUFS4, NEK7, NFKBIZ, NFRKB, NIPSNAP3A, NKIRAS2, NLGN4X, NLRC4, NMBR, NME7, NMS, NMUR2, NNT,
NOL4, NOL6, NOX1, NOX3, NPHP1, NR1I2, NR3C1, NR5A2, NRCAM, NRG4, NRXN1, NSMCE3, NSUN3, NUDT15, NUF2, NUP35, NXPE1, NXPE4, OCLM, OCLN, ODAM, OGN, OLFM3, OLFML3, OLR1,
OMG, OOSP2, OPRM1, OPRPN, OR10A4, OR10Q1, OR10W1, OR11H2, OR12D2, OR12D3, OR13A1, OR2B3, OR2L2, OR4A5, OR4C12, OR4C13, OR4K1, OR51I1, OR51M1, OR51Q1, OR52A4P, OR52B4, OR52D1, OR52L1, OR52N4,
OR52N5, OR56A1, OR56B1, OR5B12, OR5B2, OR7D2, ORC4, OSBPL1A, OSBPL9, OSTC, OTOA, OTOGL, OTOR, OTUD7B, OTX2, OXR1, P2RY10, P2RY12, PABPC5, PAH, PAIP1, PAIP2B, PALLD, PARP11, PARP8,
PCBD1, PCDH11X, PCDH11Y, PCDH15, PCDH18, PCDHA11, PCDHA12, PCDHA2, PCDHA4, PCDHA6, PCDHA9, PCDHB10, PCDHB13, PCDHB5, PCDHB7, PCDHGB7, PCLO, PCM1, PCSK2, PDC, PDE11A, PDE1A, PDE4D, PEX13, PEX2,
PEX5L, PFKM, PGBD1, PGK2, PGM3, PGR, PHACTR2, PHACTR4, PHC3, PHF3, PHGDH, PHKA2, PHOX2B, PHTF2, PIGK, PIK3C2A, PIK3C2G, PIWIL4, PJA1, PKD2L2, PKIB, PLA2G4A, PLA2G7, PLAC8L1, PLAUR,
PLCL2, PLEKHA1, PLEKHS1, PLN, PLPP1, PLPPR1, PLS1, PLS3, PM20D1, PM20D2, PMCH, PMP2, PNLIPRP3, PNPT1, POC1B, POC1B-GALNT4, POC5, POF1B, POLG2, POLR1B, POLR3B, POLR3E, POLR3F, PON2, POP4,
PORCN, POSTN, POT1, POU1F1, POU2AF2, POU2F1, PPBP, PPEF2, PPIG, PPIP5K2, PPM1H, PPP1R12A, PPP1R12B, PPP1R1C, PPP1R3A, PPP2R1B, PPWD1, PRDM2, PRKAB1, PRKACB, PRKN, PRL, PRPS1L1, PRR27, PRR32,
PSEN1, PSMA3, PSMD6, PSMD9, PSMG1, PTCHD3, PTGFR, PTHLH, PTPN13, PTPN20, PTPRR, PUS10, PWP2, PYROXD1, QRFPR, RAB27B, RAB39B, RAB3GAP2, RAB3IP, RAB40A, RAB40AL, RAD18, RAD51AP1, RAD51AP2, RAG2,
RALYL, RANBP3L, RAP1B, RASAL2, RASSF8, RBBP6, RBBP8, RBFOX2, RBM11, RBM41, RBM44, RBM46, RBMXL2, RCAN1, RCAN2, REDIC1, REG1A, REG1B, REG3G, RERGL, RFC1, RFC3, RFPL4B, RGL1, RGS18,
RGS4, RGS5, RHAG, RHOBTB3, RIMS1, RIMS2, RIOK1, RIT1, RNASE9, RNF114, RNF133, RNF138, RNF14, RNF19A, RNF217, RNF220, ROBO1, RORB, RPA3, RPA4, RPAP2, RPS19, RPS29, RSBN1, RSL24D1,
RSPO2, RSRC1, RUNX1T1, RUNX2, RXFP1, RXFP2, SAA4, SAAL1, SALL4, SAMD13, SAMD3, SAMSN1, SATB1, SAXO4, SC5D, SCAPER, SCG2, SCG3, SCG5, SCHIP1, SCN1A, SCN2A, SCOC, SDC4, SDHAF3,
SEC22A, SECISBP2L, SEL1L, SEM1, SEMA3D, SEMA3E, SEMG1, SERF1A, SERF1B, SERINC3, SERPINB3, SERPINB4, SERPINI2, SESN1, SETDB2, SGF29, SGK1, SGMS2, SGO2, SH3D19, SH3KBP1, SHROOM3, SI, SIAE, SIAH3,
SIGLECL1, SLAMF7, SLC13A1, SLC17A2, SLC17A3, SLC17A6, SLC19A4P, SLC22A10, SLC22A5, SLC24A1, SLC25A21, SLC25A27, SLC25A31, SLC25A46, SLC25A52, SLC26A7, SLC2A14, SLC38A4, SLC44A3, SLC44A5, SLC4A10, SLC4A4, SLC4A7, SLC67A2, SLC8A1,
SLC9B2, SLCO1B1, SLFN11, SLITRK2, SLITRK4, SLITRK6, SLURP1, SMC6, SMIM19, SMR3B, SNCA, SNRPN, SNX10, SNX8, SORBS2, SOSTDC1, SOX30, SOX5, SOX6, SPAG1, SPAG6, SPART, SPATA16, SPATA18, SPATA31G1,
SPATA4, SPATA45, SPATA6L, SPATA7, SPATS2L, SPDYA, SPHAR, SPI1, SPIN2A, SPIN3, SPINK6, SPINK9, SPOCK3, SPP1, SPRY1, SPTA1, SPX, SREK1IP1, SRPK2, SRSF8, SRY, SSTR1, ST6GALNAC5, ST7, STAB2,
STK31, STK4, STOX2, STRAP, STX19, SUCNR1, SULT1E1, SULT2A1, SUMO4, SUN3, SVIP, SYCP2L, SYNE1, SYNPO2, SYT1, SYTL2, TADA1, TAF7, TAF7L, TAFA1, TAFA2, TANC2, TANK, TAS2R31, TAS2R43,
TAS2R50, TAS2R7, TASL, TBC1D19, TBC1D20, TCAF2, TCEAL1, TCEAL5, TDRD6, TDRD7, TECRL, TES, TESPA1, TEX12, TEX26, TFEB, TFEC, TFIP11, THEMIS, THSD4, TIA1, TIMELESS, TINAG, TJAP1, TLK1,
TLR1, TLR4, TMED7, TMED7-TICAM2, TMEM140, TMEM14EP, TMEM156, TMEM169, TMEM207, TMEM212, TMEM232, TMLHE, TMPRSS11A, TMPRSS11B, TMPRSS11BNL, TMPRSS11D, TMPRSS11E, TMPRSS11F, TMPRSS15, TNFRSF19, TNFRSF8, TNFSF11, TNFSF13B, TNFSF4, TNIP3,
TNMD, TNNI3K, TNPO1, TOR1AIP2, TP53RK, TP53TG3, TP53TG3B, TP63, TPH2, TPTE2, TRAF1, TRAM1L1, TRAPPC8, TRDN, TREM1, TRIM15, TRIM2, TRIM34, TRIM42, TRIM51, TRIM55, TRIP4, TRIQK, TRMT10A, TRMT9B,
TRO, TRPC3, TRPC6, TRPM6, TSC22D2, TSHB, TSHZ2, TSLIG2, TSPAN13, TSPAN8, TSPYL1, TTC1, TTC14, TTC21B, TTC39A, TTC39C, TTN, TXLNGY, TYRP1, TYSND1, UACA, UBA1, UBA6, UBD, UBE2H,
UBE2I, UBE2NL, UBE3A, UBQLN1, UBQLN2, UBXN4, UGT2A1, UGT2A3, UGT2B10, UGT2B11, UGT2B28, UGT3A1, UGT8, UPF3B, UPP2, USO1, USP47, UTP6, VAC14, VAPB, VCAM1, VCPKMT, VCX3A, VEPH1, VIP,
VIRMA, VN1R1, VN1R10P, VN1R2, VPS36, VPS45, VSTM2A, WDR72, WFDC10A, WFDC13, WFDC8, XAGE1A, XAGE1B, XAGE2, XCL2, XIRP2, XRN1, YAE1, YBX3, YTHDF3, YY2, ZBBX, ZBTB20, ZC2HC1B, ZC3H13,
ZCCHC13, ZDHHC15, ZDHHC2, ZEB1, ZFP62, ZKSCAN3, ZMYND11, ZNF106, ZNF107, ZNF177, ZNF217, ZNF229, ZNF233, ZNF280B, ZNF281, ZNF285, ZNF337, ZNF33B, ZNF385B, ZNF391, ZNF395, ZNF407, ZNF416, ZNF43, ZNF430,
ZNF443, ZNF484, ZNF518A, ZNF536, ZNF561, ZNF577, ZNF607, ZNF613, ZNF614, ZNF624, ZNF654, ZNF705D, ZNF714, ZNF772, ZNF780A, ZNF780B, ZNF799, ZNF804A, ZNF879, ZNG1B, ZNG1C, ZPLD1, ZRANB1, ZRANB2, ZSCAN26,
ZW10, ZXDB
